# histone demethylase activity

Organism: Homo sapiens
Source: Gene Ontology annotations
Aspect: molecular function
Evidence codes: EXP inferred from experiment; IBA biological aspect of ancestor; IDA direct assay; IEA electronic annotation; ISS sequence or structural similarity; TAS traceable author statement

Catalysis of the removal of a methyl group from a histone.

Genes annotated directly (5):
- KDM2B (lysine demethylase 2B): enables, TAS PMID:21220025; TAS
- KDM4C (lysine demethylase 4C): enables, EXP PMID:18066052; TAS; IEA
- KDM1A (lysine demethylase 1A): enables, EXP PMID:16079795; EXP PMID:18066052; IDA PMID:19497860; TAS
- PHF8 (PHD finger protein 8): enables, IDA PMID:19843542; TAS
- JMJD6 (jumonji domain containing 6, arginine demethylase and lysine hydroxylase): enables, IDA PMID:24498420; TAS

Genes annotated directly: enables, TAS; IEA (4):
UTY KDM6A KDM4D KDM4A

Genes annotated directly: enables, TAS (10):
- KDM1B (lysine demethylase 1B)
- KDM2A (lysine demethylase 2A)
- KDM4B (lysine demethylase 4B)
- KDM5A (lysine demethylase 5A)
- KDM5B (lysine demethylase 5B)
- KDM5C (lysine demethylase 5C)
- KDM5D (lysine demethylase 5D)
- KDM6B (lysine demethylase 6B)
- KDM7A (lysine demethylase 7A)
- RIOX2 (ribosomal oxygenase 2)

Shown not to apply (1):
- JARID2 (jumonji and AT-rich interaction domain containing 2): enables, ISS; IBA

Further genes annotated to more specific terms (12):
- HR (HR lysine demethylase and nuclear receptor corepressor)
- KDM8 (lysine demethylase 8 (putative))
- JMJD1C (jumonji domain containing 1C)
- KDM4F (lysine demethylase 4F (putative))
- PHF2 (PHD finger protein 2)
- RAD23A (RAD23 nucleotide excision repair protein A)
- KDM4E (lysine demethylase 4E)
- RAD23B (RAD23 nucleotide excision repair protein B)
- RIOX1 (ribosomal oxygenase 1)
- KDM3A (lysine demethylase 3A)
- KDM3B (lysine demethylase 3B)
- RSBN1 (round spermatid basic protein 1)

Identifier: GO:0032452
Parent terms: is a protein demethylase activity; is a histone modifying activity
Child terms with annotated genes: histone H3 demethylase activity (28); histone H4 demethylase activity (8)
